Organism: Homo sapiens
Source: DisGeNET, all sources
Class: Acquired Abnormality

Score 0.1 to 0.3 (109):
EZH2 MYH3 TPM2 ECEL1 ITCH ABL1 ALX3 ATP6V1A CDC42 CDH3 CHN1 CNTN1 COL3A1 COL11A1 SLC26A2 DUSP6 MEGF8 ERCC6 FGF8 FGFR1 FGFR2 GNRH1 GNRHR H1-4 HOXD13
ANOS1 KISS1 SMAD4 MYBPC1 MYO9A ROR2 NUP88 ORC1 ORC4 POR PEX2 PEX5 RPL10 SKI SMS TAC3 TACR3 MAP3K7 TBX15 TGFBR1 TGFBR2 TNNT3 BRPF1 NAA10 CDK13
TP63 DCHS1 EED DPM1 FGF17 CRLF1 COG1 HS6ST1 PIGL MAFB MED12 HUWE1 PQBP1 PRDM5 SPART SATB2 TGDS NSMF SETBP1 WIPI2 TCTN3 PHGDH CCDC22 FLVCR1 DSE
RAB23 MAGEL2 DYM BCOR SLC29A3 CHD7 OSGEP WDR11 ZC4H2 KLHL7 KIF15 SNX14 PROK2 PIEZO2 NXN ALG8 FAT4 SPRY4 BLTP1 COL25A1 ZNF469 KISS1R ATAD1 WDR73 NEK9
GORAB PROKR2 AMER1 CCBE1 LGI4 ASXL1 STAC3 NALCN BHLHA9

Score below 0.1, mostly text-mined (11):
- PRG4 (proteoglycan 4)
- FGFR3 (fibroblast growth factor receptor 3)
- GLI3 (GLI family zinc finger 3)
- IGF1 (insulin like growth factor 1)
- KRT9 (keratin 9)
- PAX2 (paired box 2)
- TNNI2 (troponin I2, fast skeletal type)
- KDM5B (lysine demethylase 5B)
- NOD2 (nucleotide binding oligomerization domain containing 2)
- STRA6 (signaling receptor and transporter of retinol STRA6)
- TLN2 (talin 2)

Disease: Acquired Camptodactyly
UMLS: C0221369
